# congenital nonspherocytic hemolytic anemia

Organism: Rattus norvegicus
Source: Alliance of Genome Resources disease annotations
Evidence codes: IEA electronic annotation

Any one of a group of congenital hemolytic anemias in which there is no abnormal hemoglobin or spherocytosis and in which there is a defect of glycolysis in the erythrocyte. Common causes include deficiencies in GLUCOSE-6-PHOSPHATE ISOMERASE; PYRUVATE KINASE; and GLUCOSE-6-PHOSPHATE DEHYDROGENASE.

Associated genes (5):
- Pklr (pyruvate kinase L/R): implicated via orthology, IEA based on PKLR (Hsa)
- Ak1 (adenylate kinase 1): implicated via orthology, IEA based on AK1 (Hsa)
- Hk1 (hexokinase 1): implicated via orthology, IEA based on HK1 (Hsa)
- G6pd (glucose-6-phosphate dehydrogenase): implicated via orthology, IEA based on G6PD (Hsa), ZWF1 (Sce)
- Gpi (glucose-6-phosphate isomerase): implicated via orthology, IEA based on GPI (Hsa), Gpi1 (Mmu)

Further genes annotated to more specific terms (14):
Hba-a2, Gss, Hbbl1, Hba-a3, Hbb-bt, Tpi1l2, Hba-a1, Gsr, Nt5c3a, Tpi1l1, Hbb-b1, Gclc, Tpi1, Gata1

Identifier: DOID:2861
Synonyms: chronic nonspherocytic hemolytic anemia; CNSHA; congenital nonspherocytic hemolytic anaemia; hereditary nonspherocytic hemolytic anaemia; hereditary nonspherocytic hemolytic anemia; HNSHA
Parent terms: is a congenital hemolytic anemia
Child terms with annotated genes: triosephosphate isomerase deficiency (3); congenital nonspherocytic hemolytic anemia 1 (1); congenital nonspherocytic hemolytic anemia 3 (1); congenital nonspherocytic hemolytic anemia 4 (1); congenital nonspherocytic hemolytic anemia 5 (1); congenital nonspherocytic hemolytic anemia 8 (1); congenital nonspherocytic hemolytic anemia 9 (1); congenital nonspherocytic hemolytic anemia 10 (1); congenital nonspherocytic hemolytic anemia 2 (1); Heinz body anemia (7); congenital nonspherocytic hemolytic anemia 7 (1); congenital nonspherocytic hemolytic anemia 6 (1); favism (1)
